# myotube differentiation

Organism: Homo sapiens
Source: Gene Ontology annotations
Aspect: biological process
Evidence codes: IDA direct assay; IEA electronic annotation; IEP expression pattern; IMP mutant phenotype

The process in which a relatively unspecialized cell acquires specialized features of a myotube cell. Myotube differentiation starts with myoblast fusion and the appearance of specific cell markers (this is the cell development step). Then individual myotubes can fuse to form bigger myotubes and start to contract. Myotubes are multinucleated cells that are formed when proliferating myoblasts exit the cell cycle, differentiate and fuse.

Genes annotated directly (5):
- AVPR1A (arginine vasopressin receptor 1A): involved in, IEA
- MEF2C (myocyte enhancer factor 2C): involved in, IEP PMID:8455629
- MYEF2 (myelin expression factor 2): involved in, IEP PMID:8455629
- SKI (SKI proto-oncogene): involved in, IDA PMID:19008232
- SORT1 (sortilin 1): involved in, IMP PMID:18258592; IEA

Further genes annotated to more specific terms (36):
ACTA1, ADAM12, ADAMTS15, ADAMTS5, ADGRB3, CACNA1H, CAV2, CD81, CD9, CNTNAP1, COL6A1, DOCK1, DOCK2, DOCK5, ERVFRD-1, ERVW-1, FER1L5, IGF1, ITGB1, KCNH1, KLHL40, LMOD3, MYMK, MYMX, MYOD1,
MYORG, NOS1, NPHS1, PLEC, PPP3CA, PPP3CB, PTGFRN, RYR1, SELENON, SIX4, TMEM182

Identifier: GO:0014902
Parent terms: is a striated muscle cell differentiation
Child terms with annotated genes: myoblast fusion (20); myotube cell development (16); myotube differentiation involved in skeletal muscle regeneration (5); skeletal muscle fiber differentiation (2)
